# Casz1

Organism: Mus musculus
Source: miEAA, miRTarBase mature

microRNAs (14):
- mmu-miR-376c-3p
- mmu-miR-466m-3p
- mmu-miR-466d-3p
- mmu-miR-466o-3p
- mmu-miR-466e-3p
- mmu-miR-297b-3p
- mmu-miR-669f-3p
- mmu-miR-467f
- mmu-miR-466f-3p
- mmu-miR-466a-3p
- mmu-miR-292a-5p
- mmu-miR-129-5p
- mmu-miR-467g
- mmu-miR-290a-5p
